# DOID:9917

Organism: Homo sapiens
Source: Enrichr library Jensen DISEASES
Set type: genes associated with a disease
Resource: http://diseases.jensenlab.org/

Genes (30):
ABCA13, APOB, AR, ATM, BAP1, BRAF, CDC27, COL6A3, CSMD1, CTNNB1, EGFR, FOXA1, HMCN1, HRAS, KMT2C, KRAS, LRP1B, MED12, MUC16, MUC4, PTEN, RYR1, SPOP, SPTA1, SYNE1,
TP53, TRPM6, TTN, USH2A, ZFHX3
